Transcription factor: MECP2 (methyl-CpG binding protein 2)
Species: Homo sapiens
Database: ChEA3 tissue library, lung
Content: genes co-expressed with the factor in samples of this tissue

Co-expressed genes (300):
STAT5B, MAP3K3, BRD1, ITPKB, SIK3, MADD, HECA, MLLT6, HIPK1, KIF21B, FOXO1, CYTH1, KMT2D, KANSL3, CBX7, GTPBP1, ZXDC, RNF38, RBM33, MSL2, HDAC4, SF3A1, PPTC7, RAPGEF1, EZH1,
GRK2, MTMR3, JMY, SRRM2, KAT2B, SMARCA2, ZZEF1, IDS, FOXJ2, ERN1, WASF2, NFATC1, IQSEC1, PPP1R16B, AFF1, PER1, TNXB, PIK3R1, PHF2, PIK3C2B, SPEN, SKI, PHF1, FOXO4, PKD1P1,
INPP4A, SEC14L1, ETS1, BCL2L11, BRAF, WDTC1, ZFP36L2, ASXL1, RP11-958N24.1, NCOA1, TPPP, ATXN1L, KHNYN, EPB41, CERK, OGA, HDAC5, SMAP2, PREX1, PGS1, MAML1, FOSL2, PBX4, GNA13, MARCHF8,
ACSS1, CICP14, KLF13, NR3C1, ADARB1, GAB2, SOS2, MARF1, CTDSP2, PI4KA, NUMA1, TRAPPC10, GPRASP1, CDH23, CDKN1B, ABHD17A, HECTD4, MAN2A2, GPR17, CCDC88C, MVB12B, TNS1, DUSP8, ZHX2, FNBP1,
SETD5, SATB1, EIF4EBP2, BAZ2A, KDM2A, ZCCHC2, NOTCH1, CRKL, CBFA2T3, ARHGEF7, ZC3HAV1, CREBBP, NR2C2, ANKHD1, LENG8, MINK1, BICRAL, CREBRF, PDE4A, MKRN1, CNNM3, GGA2, MIDEAS, TAMALIN, SPOCK2,
RC3H2, FAM193A, RORA, HTT, PRRC2B, AHNAK, STARD9, CELF1, ATG2A, PDE7A, OGT, NBEAL2, BICDL1, N4BP1, CASZ1, CNOT6L, ZBTB4, RP11-488L18.4, ZNF862, CSNK1D, SRSF4, RBM38, SMAD4, STAT3, BTN3A1,
DDX17, SRCAP, TUBGCP6, ADCY7, YPEL2, SP1, CCSER2, TSPOAP1, NOP53, FLI1, NKD1, WIPF1, SETD1B, AGO2, LTBP4, SMARCC2, TNRC6C, PPP1R12B, KLF3, SF1, ZNF592, RNF10, FBXL14, KMT2A, ATXN1,
ADAMTS7P3, ATXN7, TCP11L2, OBSCN, PLCL2, GRIPAP1, STIMATE-MUSTN1, LRRC8C, CLUHP3, IP6K1, TGFBR3, RCOR3, HELZ, PIM3, DYRK1A, SIAH2, AC255361.1, UHRF2, RP11-1212A22.1, MXI1, JADE2, PKD1, GPBP1L1, DCAF5, HDAC7,
AGTPBP1, CCDC93, AKAP17A, IL12RB2, MYO15B, EPS15, FAM53B, PASK, STAT5A, NHSL2, CEP120, TLDC2, ARAP3, RALGDS, ZBTB16, CCDC88B, ARAP1, HEG1, SFSWAP, FCHSD2, RP5-966M1.6, ADORA2A, ADD1, FMNL1, PRDM2,
CREBZF, DENND3, CD7, CYLD, STX16-NPEPL1, TRANK1, TBC1D2B, TOM1L2, USP12, TMEM94, CABIN1, SORBS1, SYTL3, NLRP1, KMT2E, MKNK2, HLA-E, GRAMD4, PHF12, DOCK6, NSD3, MGAT4A, SNX1, ZBED4, ZNF335,
EP300, SAFB2, ARID1A, NPIPB4, GARRE1, TENT4A, LIMCH1, RASGRP1, SLC35E2B, FYN, EIF4E3, CCDC57, RERE, DENND11, NOTCH4, TSC22D3, RNF166, MCF2L, SLC37A1, SSH2, DIDO1, YTHDC1, PHF8, ARRB1, RAB11FIP4,
WASH5P, BRD4, CRAMP1, ZMIZ1, AC093162.5, IL6R, SETD2, ALKBH5, CBL, N4BP2L1, TACC1, SH3TC1, BCL2, PTGER4, ARHGEF1, SUSD6, SNRK, WDR91, ZBTB40, PRKD2, COL6A6, JOSD1, STAG3L5P, NCK2, KIAA0232
